Organism: Homo sapiens
Source: PTMsigDB
Category: kinase substrate sites curated by PhosphoSitePlus

Substrates and sites (19):
- PXN (paxillin): Y118
- CLDN11 (claudin 11): Y191; Y192
- RET (ret proto-oncogene): Y905
- NANOG (Nanog homeobox): Y35; Y174
- TRIO (trio Rho guanine nucleotide exchange factor): Y2796
- PTK2 (protein tyrosine kinase 2): Y577; Y407; Y397; Y576
- GRB7 (growth factor receptor bound protein 7): Y338; Y188
- BECN1 (beclin 1): Y233
- LAT (linker for activation of T cells): Y171
- CTNNB1 (catenin beta 1): Y142
- GIT1 (GIT ArfGAP 1): Y321
- SH3GL1 (SH3 domain containing GRB2 like 1, endophilin A2): Y315
- RAC1 (Rac family small GTPase 1): Y64
- HDAC5 (histone deacetylase 5): Y642
- ACTN1 (actinin alpha 1): Y12
- CDCP1 (CUB domain containing protein 1): Y734
- BCAR1 (BCAR1 scaffold protein, Cas family member): Y165; Y410
- ATP2B4 (ATPase plasma membrane Ca2+ transporting 4): Y1176
- ITGB7 (integrin subunit beta 7): Y753; Y758

Kinase: FAK/PTK2
